Charcot-Marie-Tooth disease axonal type 2Q
Mus musculus, Alliance of Genome Resources disease annotations

A Charcot-Marie-Tooth disease type 2 that has material basis in a heterozygous loss-of-function mutation in the DHTKD1 gene on chromosome 10p14.

Identifier: DOID:0110170
Synonyms: autosomal dominant Charcot-Marie-Tooth disease type 2Q; axonal Charcot-Marie-Tooth disease, autosomal dominant, type 2Q; Charcot-Marie-Tooth neuropathy, type 2Q; CMT2Q
Parent terms: is a Charcot-Marie-Tooth disease type 2; is a autosomal dominant disease
Evidence codes: IEA electronic annotation; TAS traceable author statement

Associated genes (1):
- Dhtkd1 (dehydrogenase E1 and transketolase domain containing 1): implicated, TAS (Dhtkd1<tm1Mmgu>) PMID:32169121; TAS (Dhtkd1<tm1Zgwg>) PMID:29661920 | implicated via orthology, IEA based on DHTKD1 (Hsa), Oadh (Dme)
